Gene set: endocrine/exocrine gland phenotype
Species: Mus musculus (genes given as human orthologs)
Database: Harmonizome dataset MPO Gene-Phenotype Associations
Link: http://www.informatics.jax.org/searches/Phat.cgi?id=MP:0005379
Set type: phenotype
Association: gene-phenotype associations from phenotyping studies of knockout mice
Measurement: association by various assays depending on phenotype

Genes (1509):
A2M AANAT ABCA1 ABCA5 ABCB4 ABCC10 ABCC4 ABCC8 ABCD1 ABL1 ACD ACE ACOX1 ACP3 ACSBG1 ACSL4 ACVR2A ADAM17 ADAM19 ADAMTS1 ADAMTS6 ADGRG2 ADIPOQ ADIPOR2 ADM
ADRA1B ADRM1 AEBP1 AFF1 AFF4 AFP AGAP2 AGO4 AGPAT2 AGPS AGR2 AGTPBP1 AGTR2 AHR AIP AIRE AKAP12 AKAP5 AKAP9 AKT1 AKT2 ALDH16A1 ALDH1A2 ALDH1A3 ALKBH1
ALKBH5 ALMS1 ALPL ALX3 AMBP AMH AMHR2 AMPH ANK1 ANPEP ANTXR1 ANXA1 ANXA7 AP2B1 APAF1 APC APEX1 APEX2 APOE AQP1 AQP12A AQP5 AQP7 AQP8 AR
ARAF AREG ARHGAP1 ARHGAP5 ARHGDIA ARID4A ARID5B ARL3 ARL4A ARNT2 ARX ASB1 ASCL1 ASIP ASL ASPM ASXL1 ASZ1 ATAT1 ATCAY ATF3 ATF4 ATG16L1 ATG5 ATM
ATMIN ATN1 ATP7B ATR ATXN2 AVPR1A AVPR1B B2M B3GNT6 B4GALNT1 B4GALT1 B9D1 BAD BAG3 BAG4 BARX2 BAX BBS2 BBS4 BCL10 BCL11A BCL11B BCL2 BCL2L1 BCL2L11
BCL2L2 BCL6 BCO2 BCS1L BDKRB2 BECN1 BGLAP BHLHA15 BHLHE40 BICC1 BID BIRC6 BMAL1 BMP15 BMP4 BMP5 BMP8A BMP8B BMPR1B BOK BOLL BRAF BRCA1 BRCA2 BRD2
BRD4 BSX BTN1A1 BUB1 CA2 CA9 CABLES1 CACNA1A CACNA1D CACNA1E CACNA2D2 CACNB4 CACYBP CADM1 CADPS CADPS2 CALCRL CAMK4 CAPN10 CARM1 CARMIL2 CARTPT CASP2 CASP3 CASP9
CASR CAV1 CBFA2T2 CBFB CBL CBS CBX2 CBX3 CBX4 CBX7 CCDC169-SOHLH2 CCDC80 CCK CCKAR CCKBR CCNA1 CCNB1IP1 CCNB2 CCND1 CCND2 CCND3 CCNE1 CCNE2 CCR10 CCR7
CCR9 CCS CD109 CD247 CD28 CD2AP CD36 CD38 CD3E CD3G CD44 CD59 CD5L CD7 CD8B CDH3 CDK16 CDK2 CDK4 CDK6 CDKAL1 CDKN1A CDKN1B CDKN1C CDKN2A
CDKN2C CDKN2D CDO1 CEACAM1 CEBPB CEBPD CELF1 CENPB CES1 CFTR CGA CHD2 CHD7 CHGA CHGB CHRD CHRM3 CHRM5 CHST8 CHTF18 CHUK CIB1 CIITA CISD2 CISH
CITED1 CITED2 CKS2 CLCN2 CLDN11 CLDN15 CLEC4D CLOCK CLPP CNBD2 CNOT7 COL10A1 COL1A1 COL5A3 COMMD3-BMI1 COMT COPS6 CORO1A CPAP CPE CPEB1 CREB3L1 CREB3L4 CREBBP CREM
CRH CRHR1 CRIP3 CRISP1 CRKL CRTC1 CSF1 CSF1R CSF2 CSHL1 CSN1S1 CSN2 CSN3 CST6 CTC1 CTCFL CTF1 CTLA4 CTNNB1 CTSB CTSD CTSS CTSV CUL4A CUX1
CUZD1 CXCR2 CXCR4 CYB5R4 CYCS CYLD CYP11A1 CYP11B1 CYP11B2 CYP19A1 CYP1A1 CYP26B1 CYP27B1 CYP7B1 CYS1 DAB1 DACH1 DAD1 DAZ2 DAZAP1 DBH DCK DCLRE1C DCN DDO
DDR1 DDR2 DDX20 DDX25 DDX4 DEDD DGAT1 DHCR24 DHH DHRS7B DIO1 DISP1 DKKL1 DLG1 DLG4 DLL1 DMC1 DMD DMRT1 DMRTA1 DMRTC2 DMTF1 DNAAF4 DNAJA1 DNAJC3
DNAJC5 DNASE2 DND1 DNMT3B DNMT3L DPP4 DPY19L2 DRD2 DRD5 DSG4 DTX1 DUOX2 DYNLT2 E2F1 E2F4 E2F6 EAF2 EBF2 ECE1 EDA EDAR EDARADD EDN1 EDNRA EEF1A2
EFEMP1 EGFR EGLN3 EGR1 EGR4 EHD1 EHD4 EIF2AK3 EIF2S1 EIF2S2 EIF4G3 ELAVL1 ELF5 ELK4 ELMO1 ELOVL2 ELOVL3 EMX2 EN1 ENO4 ENPP7 EP300 EPB41L2 EPCAM EPGN
EPHA4 EPHB2 ERAP1 ERBB3 ERCC2 ERO1B ERRFI1 ESR1 ESR2 ETS1 ETV4 ETV5 EWSR1 EXO1 EYA1 F2RL1 FADS2 FAH FAIM FAM20C FAM3B FANCA FANCC FANCD2 FANCG
FANCL FANCM FARP2 FAS FASLG FBLN1 FBN1 FBXL20 FCGR2B FEM1B FEN1 FES FFAR1 FFAR4 FGA FGF10 FGF23 FGF8 FGF9 FGFR2 FHL5 FIGLA FIGN FKBP1B FKBP4
FKBP6 FLI1 FMR1 FNDC3A FOLR1 FOS FOXA1 FOXB1 FOXC1 FOXD1 FOXE1 FOXL1 FOXL2 FOXM1 FOXN1 FOXO3 FOXP3 FPR2 FREM1 FSHB FSHR FST FSTL3 FUS FUT1
FUZ FXR1 FYB1 FYN FZD1 FZD4 FZD9 G6PC3 GABPA GAD2 GADD45A GADD45G GAL GAL3ST1 GALNT3 GALP GAMT GAST GATA3 GATA4 GATA5 GATM GBA2 GC GCG
GCGR GCK GCM2 GDF1 GDF11 GDF7 GDF9 GDNF GEM GFI1 GFRA4 GFUS GGT1 GHR GHRH GHRHR GHRL GIMAP1-GIMAP5 GIPR GJA1 GJA4 GJB6 GJD2 GLI3 GLIS3
GLP1R GLRA1 GLRB GLUD1 GNAI2 GNAO1 GNAS GNPAT GNPTAB GNRH1 GNRHR GOLGA3 GPAT4 GPBAR1 GPC5 GPD2 GPER1 GPR149 GPR39 GPR68 GPRC6A GPX1 GRAP2 GRB10 GRK5
GSN GSTK1 GSX1 GTF2A1 GTF2I GTSF1 GUCA2A GUCY1B1 GUSB H2AX H6PD HADH HAX1 HCST HDAC2 HELLS HELQ HERC2 HES1 HESX1 HEXB HFM1 HHEX HHIP HIP1
HIPK3 HIVEP2 HLA-DQA1 HLA-DQB1 HLX HMGA1 HMGA2 HMGB2 HMOX1 HMX2 HMX3 HNF1A HOMER1 HOMER2 HORMAD1 HORMAD2 HOXA1 HOXA10 HOXA11 HOXA13 HOXA3 HOXA5 HOXB13 HOXB9 HOXC6
HOXD13 HPGD HPN HPRT1 HPSE HR HRAS HSD11B1 HSD17B4 HSF2 HSP90AA1 HSPA2 HSPA4 HTATIP2 HTR1B HTR2A HTR3A HTRA2 HYDIN ICOS ID2 ID3 IFNG IFNGR1 IFT88
IGF2 IGF2BP1 IGF2R IGHM IHH IKBKG IKZF1 IL10 IL10RB IL11RA IL12RB2 IL13 IL13RA1 IL15 IL15RA IL17RE IL2 IL21R IL22 IL25 IL2RB IL2RG IL3 IL33R IL4
IL4R IL6 IL6ST IL7 IL7R ILDR2 IMMP2L ING1 ING2 INHA INHBA INHBB INPP5B INPP5D INS INSL3 INSL5 INSL6 INSM1 INSR INVS IP6K1 IRF1 IRS1 IRS2
ISL1 ITGA2 ITGB7 ITK ITPKB ITSN1 JAG2 JAK1 JAK3 JAM3 JARID2 JCHAIN JMJD1C JMJD6 JUN JUND KALRN KAT6A KATNAL1 KATNB1 KCNB1 KCNE3 KCNJ11 KCNJ6 KCNN4
KDELR1 KDM3A KDM4B KDM4C KDM4D KDM7A KIF18A KIF1C KIFAP3 KISS1 KISS1R KIT KITLG KL KLB KLF13 KLF5 KLHL10 KMT2B KMT2E KPNA1 KRAS KRT25 KRT71 KRT76
LACTB2 LAIR1 LALBA LAMA2 LAMC1 LAMP2 LASP1 LAT LATS1 LBH LBR LCAT LCK LCN2 LCP2 LDHC LDLR LEF1 LEP LEPR LFNG LGR4 LHB LHCGR LHX1
LHX3 LHX4 LHX9 LIF LIG1 LIG4 LIMK2 LIN28A LIPA LIPC LIPE LMNA LMTK2 LOC101929327 LPIN1 LRAT LRFN2 LRP2 LRP4 LRP5 LRPAP1 LRRK2 LTA LTBP4 LTBR
LY6E LZTS2 M1AP MAB21L1 MAD2L2 MAEL MAFA MAFB MAGEL2 MAML1 MAN2A2 MAN2B1 MANBA MAP2 MAP2K6 MAP3K14 MAP3K4 MAP7 MAPK13 MAPK14 MAPK8 MARK2 MARVELD2 MBD5 MC2R
MC5R MCM2 MCM4 MCM8 MCM9 MCPH1 MDC1 MDM2 MDM4 MECP2 MED1 MEI1 MEI4 MEIOB MEN1 MERTK MFGE8 MGAT2 MGMT MIDN MIR184 MIR375 MITF MKS1 MLH1
MLH3 MMP14 MMUT MNS1 MNX1 MORC1 MOS MOV10L1 MPG MPV17 MRTFA MSH4 MSH5 MSI2 MSMB MST1R MSX1 MSX2 MTOR MTUS1 MUC19 MUC2 MXI1 MYB MYBL1
MYC MYD88 MYO6 MYO7A MYT1 NAMPT NANOS2 NANOS3 NBEA NBN NCAPH2 NCDN NCF1 NCKAP1L NCOA1 NCOA2 NCOA3 NCOA5 NCOA6 NCOR1 NDC1 NDFIP1 NDRG1 NDST1 NECTIN2
NEK1 NEO1 NEURL1 NEUROD1 NEUROG3 NFAT5 NFATC2 NFKB2 NFKBIA NFKBID NFKBIZ NHEJ1 NHLH2 NKD1 NKX2-1 NKX2-2 NKX2-3 NKX3-1 NKX3-2 NKX6-1 NLK NLRP6 NME1 NNT NOBOX
NOG NOS1 NOS2 NOS3 NOTCH1 NOTCH2 NOTCH3 NPC1 NPC1L1 NPEPPS NPHP1 NPPC NPR1 NPR2 NPY4R NR0B1 NR0B2 NR1H2 NR1H3 NR1H4 NR2C2 NR2F2 NR3C1 NR5A1 NR5A2
NRAS NRG1 NRG3 NRIP1 NRTN NTN1 NTRK2 NUAK2 NUP210L NUPR1 NXF2 OCA2 OCLN ODAD3 ONECUT1 ONECUT2 OPRK1 OPRM1 ORAI1 OSMR OSR1 OTC OTP OTX1 OTX2
OVOL1 OXT OXTR PABPC1L PAFAH1B1 PAFAH1B2 PAG1 PANK2 PAPOLB PARG PARL PASK PATZ1 PAX1 PAX2 PAX3 PAX4 PAX6 PAX7 PAX8 PAX9 PBX1 PCGF2 PCLAF PCSK1
PCSK2 PCSK5 PCSK6 PCYT1B PDCD1LG2 PDCD4 PDE3B PDPK1 PDX1 PEG3 PELI1 PEPD PER2 PERP PEX13 PEX2 PEX3 PEX7 PFDN1 PFDN5 PFKM PGAP1 PGLYRP1 PGLYRP2 PGLYRP3
PGLYRP4 PGM3 PGR PHB1 PHC1 PHF13 PICK1 PIK3CA PIK3CB PIK3CD PIK3CG PIKFYVE PIN1 PIP PITPNA PITX1 PITX2 PITX3 PIWIL1 PIWIL2 PIWIL4 PKD1 PKD2 PKHD1 PKNOX1
PLA2G10 PLA2G4A PLAG1 PLAU PLCB1 PLCD1 PLD6 PLEKHA1 PLEKHA5 PLG PLIN2 PLK4 PLVAP PLXND1 PMS2 PNP POLB POLD1 POLG POMC PORCN POSTN POU1F1 POU3F2 PPARG
PPARGC1A PPIA PPM1D PPP1CC PPP1R13L PPP3CB PPT2 PRDM1 PRDM16 PRDM9 PRDX4 PRF1 PRKAA2 PRKCD PRKCH PRKCI PRKCQ PRKDC PRL PRLR PROKR2 PROP1 PROX1 PRSS16 PSAP
PSEN1 PSIP1 PSMC3IP PTCH1 PTCRA PTDSS2 PTEN PTF1A PTGER2 PTGFR PTGS1 PTGS2 PTH PTH2 PTHLH PTP4A2 PTPN1 PTPN2 PTPN22 PTPN6 PTPRC PTPRF PTPRN PTPRS PTS
PTTG1 PTX3 PUM1 PUM2 PURA PXMP2 PYCARD PYGO2 RAB27A RABL2A RAD18 RAD21L1 RAD23B RAD50 RAD51C RAG1 RAG2 RANBP9 RAPGEF3 RAPGEF4 RARA RARG RARRES2 RASGRF1 RASGRP1
RASSF2 RASSF5 RB1 RBM4 RBM4B RBP1 RBP4 RC3H1 RCAN1 RDH10 REC8 RECQL4 REG1A RELB RET RFX4 RFX5 RFX6 RHBDF1 RHOH RHOT2 RIMS2 RIPK1 RIPK3 RIPPLY3
RLN1 RNASEL RNF168 RNF17 RNF213 RNF8 ROBO1 ROR2 RORA RORC RPGRIP1L RPH3AL RPL22 RPL27A RPS6 RPS6KB1 RPSA RRM2B RSPO1 RSPO2 RTN4RL1 RUNX1 RUNX2 RUNX3 RUVBL2
RXFP1 RXFP2 RXRA RXRB SAC3D1 SAFB SAMD4A SATB1 SATB2 SAV1 SBF1 SC5D SCARA5 SCARB1 SCD SCG5 SCGB1A1 SCMH1 SCRIB SEC23B SEC61A1 SEL1L SELENBP1 SELL SEPTIN12
SERP1 SERPINA5 SERPINE2 SERPINF1 SERPINI2 SERTAD1 SFN SFRP1 SGMS1 SGO1 SGO2 SGPL1 SH2B1 SH2D3C SHH SIAH1 SIDT2 SIK3 SIM1 SIRT1 SIRT2 SIT1 SIX1 SIX5 SIX6
SKP2 SLC12A2 SLC14A1 SLC14A2 SLC19A1 SLC19A2 SLC22A6 SLC23A2 SLC25A31 SLC26A3 SLC26A4 SLC26A6 SLC2A2 SLC2A4 SLC30A4 SLC30A8 SLC39A5 SLC40A1 SLC46A2 SLC4A2 SLC5A8 SLC6A3 SLC8A1 SLC9A1 SLC9A3
SLC9A8 SLC9B2 SLIT2 SLX4 SMAD1 SMAD3 SMAD7 SMC1B SMPD3 SNAI2 SNAP25 SNAPIN SNORD50A SNORD50B SNRPE SOAT1 SOCS1 SOCS2 SOCS5 SOCS7 SOD1 SOHLH1 SOX10 SOX11 SOX17
SOX2 SOX21 SOX3 SOX4 SOX7 SOX8 SOX9 SP3 SP4 SP6 SPAG16 SPATA22 SPDEF SPEN SPI1 SPINK1 SPINK2 SPMAP2 SPO11 SPOP SPTBN1 SRD5A2 SRY SSTR5 ST14
STAR STARD13 STAT3 STAT4 STAT5A STAT5B STAT6 STC2 STK36 STK4 STRA8 STRBP STUB1 STX1B STX2 STXBP3 SULT1E1 SUN1 SYCE1 SYCE2 SYCE3 SYCN SYCP1 SYCP2 SYCP3
SYK SYT1 SYTL1 SYTL4 TACC3 TAF4B TAF7L TAS1R1 TASP1 TBATA TBC1D20 TBC1D4 TBPL1 TBPL2 TBX1 TBX19 TBX3 TBXT TCF12 TCF21 TCF3 TCF7 TCF7L2 TCIRG1 TCOF1
TDP2 TDRD1 TDRD5 TDRD6 TDRD7 TDRD9 TDRKH TERB1 TERC TERT TESPA1 TET1 TET2 TEX12 TEX14 TEX15 TFAP2A TFCP2L1 TFF1 TFF2 TG TGFA TGFB1 TGFB2 TGM2
THBS1 THEMIS THRA THRB THRSP TIAL1 TIMP1 TIMP3 TINF2 TIPARP TK1 TKT TLE3 TLE5 TLR2 TLR3 TLR5 TM9SF4 TMEM109 TMF1 TMPO TMPRSS11A TMPRSS2 TMPRSS6 TNF
TNFAIP6 TNFRSF10A TNFRSF11A TNFRSF1B TNFRSF25 TNFRSF8 TNFRSF9 TNFSF10 TNFSF11 TNIP1 TNK1 TOM1L2 TOMM5 TOP3B TP53 TP53BP1 TP53INP1 TP63 TP73 TPCN2 TPO TPP2 TPST2 TPX2 TRAF2
TRAF3 TRAF3IP2 TRAF6 TRAT1 TREX1 TRH TRIP13 TRPC1 TSC22D3 TSHR TSN TTC7A TUB TWIST2 TWSG1 TYR TYROBP UACA UBB UBE2B UBE3A UBR1 UBR2 UCN3 UNC13A
UNG USP1 USP2 USP4 UTP14C VAMP2 VAMP8 VAV1 VAV2 VDR VEGFA VGF VIP VIPR1 VIPR2 VPS54 VRK1 VSX2 VTI1B WAS WDR48 WDR77 WFS1 WHRN WIPF1
WNT1 WNT4 WNT7A WT1 WWOX XCL1 XDH XIAP XPA XRCC4 XRCC5 XRCC6 YBX2 YBX3 YIPF6 ZAP70 ZBTB1 ZBTB16 ZC3HC1 ZDHHC21 ZEB1 ZFP36 ZFP42 ZFX ZGLP1
ZMPSTE24 ZNF148 ZNF274 ZNF384 ZNF613 ZP1 ZP2 ZP3 ZPBP
